GO term: valine-tRNA ligase activity
Species: Caenorhabditis elegans
Database: Gene Ontology annotations
Description: Catalysis of the reaction: L-valine + ATP + tRNA(Val) = L-valyl-tRNA(Val) + AMP + diphosphate + 2 H+.
Identifier: GO:0004832
Synonyms: valyl-tRNA synthetase activity
Parent terms: is a aminoacyl-tRNA ligase activity
Aspect: molecular function
Evidence codes: IBA biological aspect of ancestor; IEA electronic annotation

Genes annotated directly (2):
- glp-4 (Valine--tRNA ligase): enables, IEA; IBA
- vars-1 (valine--tRNA ligase): enables, IEA; IBA
